microRNA set: signaling adaptor activity
Species: Homo sapiens
Database: miEAA, miRPathDB GO Molecular function mature

microRNAs (7):
hsa-miR-126-3p hsa-miR-429 hsa-miR-218-1-3p hsa-miR-23b-3p hsa-miR-34a-5p hsa-miR-424-5p hsa-miR-211-5p
